# cellular response to potassium ion

Organism: Bos taurus
Source: Gene Ontology annotations
Aspect: biological process
Evidence codes: IEA electronic annotation

Any process that results in a change in state or activity of a cell (in terms of movement, secretion, enzyme production, gene expression, etc.) as a result of a potassium ion stimulus.

Genes annotated directly: involved in, IEA (4):
DLG4, DLG2, A0AAA9TJD5, NEK7

Identifier: GO:0035865
Synonyms: cellular response to K+ ion; cellular response to potassium
Parent terms: is a response to potassium ion; is a cellular response to metal ion
